Organism: Rattus norvegicus
Source: Rat Genome Database, Mammalian Phenotype annotations

Genes whose perturbation gives this phenotype (1):
- Zbtb16 (zinc finger and BTB domain containing 16): PMID:28396530

Phenotype: decreased myocardial fiber size
decreased size of the terminally differentiated, non-proliferative, cardiac muscle fibers, the multinucleated muscle cells of the heart
Identifier: MP:0004565
Synonyms: decreased adult cardiomyocyte size; decreased myocardial fibre size; reduced myocardial fiber size; reduced myocardial fibre size; small adult cardiomyocyte; small myocardial fiber
Parent terms: is a abnormal myocardial fiber size
